# digestive system process

Organism: Caenorhabditis elegans
Source: Gene Ontology annotations
Aspect: biological process
Evidence codes: IMP mutant phenotype

A physical, chemical, or biochemical process carried out by living organisms to break down ingested nutrients into components that may be easily absorbed and directed into metabolism.

Genes annotated directly (1):
- valv-1 (Cysteine-rich protein 1): involved in, IMP PMID:18384766

Further genes annotated to more specific terms (35):
- snt-1 (C2 domain-containing protein;Synaptotagmin-1)
- aex-5 (Endoprotease aex-5)
- itr-1 (Inositol 1,4,5-trisphosphate receptor itr-1)
- wts-1 (Serine/threonine-protein kinase WARTS homolog)
- hid-1 (Protein HID1)
- unc-10 (Rab-3-interacting molecule unc-10)
- unc-16 (JNK-interacting protein)
- flr-1 (amiloride-sensitive sodium channel family protein)
- ncr-1 (NPC intracellular cholesterol transporter 1 homolog 1)
- fbxl-1 (F-box/LRR-repeat protein fbxl-1)
- hipr-1 (Huntington interacting protein related 1)
- ncr-2 (NPC intracellular cholesterol transporter 1 homolog 2)
- pbo-4 (Na(+)/H(+) exchanger protein 7)
- ten-1 (EGF-like domain-containing protein;Teneurin-1;Tox-GHH domain-containing protein)
- fat-3 (Delta(6)-fatty-acid desaturase fat-3;Fatty acid desaturase domain-containing protein)
- kqt-2 (Ion transport domain-containing protein)
- gon-14 (HAT C-terminal dimerization domain-containing protein)
- phb-1 (Mitochondrial prohibitin complex protein 1)
- pbo-5 (Proton-gated ion channel subunit pbo-5)
- gtl-1 (TRPM SLOG domain-containing protein)
- snb-1 (Synaptobrevin-1)
- aex-3 (MAP kinase-activating death domain protein)
- phb-2 (Mitochondrial prohibitin complex protein 2)
- unc-104 (Kinesin-like protein unc-104)
- gon-2 (LSDAT_euk domain-containing protein;Transient receptor potential channel)
- crt-1 (Calreticulin)
- polg-1 (DNA-directed DNA polymerase)
- shn-1 (Protein shank)
- exp-1 (Gamma-aminobutyric acid receptor exp-1)
- aex-1 (C2 domain-containing protein aex-1)
- dss-1 (putative 26S proteasome complex subunit dss-1)
- lim-6 (LIM/homeobox protein lim-6)
- flr-4 (Serine/threonine-protein kinase flr-4)
- nuo-1 (NADH dehydrogenase)
- atp-2 (ATP synthase subunit beta, mitochondrial)

Identifier: GO:0022600
Parent terms: is a system process; part of digestion
Child terms with annotated genes: defecation (32); intestinal absorption (3)
